# Y-box binding proteins (YBX)

Organism: Homo sapiens
Source: HGNC gene groups

References: PMID:32290447.

Members (3):
- YBX3 (Y-box binding protein 3)
- YBX2 (Y-box binding protein 2)
- YBX1 (Y-box binding protein 1)

Identifier: HGNC group 106
